# negative regulation of dopamine metabolic process

Organism: Homo sapiens
Source: Gene Ontology annotations
Aspect: biological process
Evidence codes: IEA electronic annotation; ISS sequence or structural similarity; NAS non-traceable author statement

Any process that stops, prevents, or reduces the frequency, rate or extent of the chemical reactions and pathways involving dopamine.

Genes annotated directly (3):
- SNCA (synuclein alpha): involved in, IEA
- ITGAM (integrin subunit alpha M): involved in, ISS (occurs in striatum; part of cellular response to stress)
- ITGB2 (integrin subunit beta 2): involved in, NAS (occurs in striatum; part of cellular response to stress; occurs in neuron) PMID:18981141

Complexes and other annotated entities (1):
- Integrin alphaM-beta2 complex: involved in, ISS (occurs in striatum; part of cellular response to stress)

Further genes annotated to more specific terms (1):
NT5DC2

Identifier: GO:0045963
Synonyms: down regulation of dopamine metabolic process; down-regulation of dopamine metabolic process; downregulation of dopamine metabolic process; negative regulation of dopamine metabolism
Parent terms: is a negative regulation of amine metabolic process; is a regulation of dopamine metabolic process
Regulates: negatively regulates dopamine metabolic process
Child terms with annotated genes: negative regulation of dopamine biosynthetic process (1)
